pneumothorax
Saccharomyces cerevisiae S288C, Alliance of Genome Resources disease annotations

A pleural disease that is characterized as an abnormal collection of air in the pleural space between the lung and the chest wall.

Identifier: DOID:1673
Synonyms: pressure pneumothorax; spontaneous pneumothorax; tension pneumothorax
Parent terms: is a pleural disease
Child terms with annotated genes: primary spontaneous pneumothorax (1)
Evidence codes: IEA electronic annotation

Associated genes (1):
- HMX1 (Hmx1p): marker via orthology, IEA based on HMOX1 (Hsa)

Further genes annotated to more specific terms (1):
- LST7 (Lst7p)
